GO term: response to auditory stimulus
Species: Rattus norvegicus
Database: Gene Ontology annotations
Description: Any process that results in a change in state or activity of a cell or an organism (in terms of movement, secretion, enzyme production, gene expression, etc.) as a result of an auditory stimulus.
Identifier: GO:0010996
Synonyms: response to sound; response to sound stimulus
Parent terms: is a response to mechanical stimulus
Child terms with annotated genes: auditory behavior (19)
Aspect: biological process
Evidence codes: IBA biological aspect of ancestor; IDA direct assay; IEA electronic annotation; IEP expression pattern; ISO sequence orthology; ISS sequence or structural similarity

Genes annotated directly (28):
- Abhd12 (abhydrolase domain containing 12, lysophospholipase): acts upstream of or within, ISO
- Bdnf (brain-derived neurotrophic factor): involved in, IEP PMID:21034795
- Calb1 (calbindin 1): involved in, IEP PMID:22428005
- Chrna10 (cholinergic receptor nicotinic alpha 10 subunit): involved in, IEA
- Cxcl10 (C-X-C motif chemokine ligand 10): involved in, IEP PMID:15519684
- Entpd1 (ectonucleoside triphosphate diphosphohydrolase 1): involved in, IEP PMID:15183524
- Entpd2 (ectonucleoside triphosphate diphosphohydrolase 2): involved in, IEP PMID:15183524
- Ercc8 (ERCC excision repair 8, CSA ubiquitin ligase complex subunit): involved in, IEP PMID:22900489; IEP PMID:23022597
- Gabra1 (gamma-aminobutyric acid type A receptor subunit alpha 1): involved in, IEP PMID:22428005
- Gabrb3 (gamma-aminobutyric acid type A receptor subunit beta 3): involved in, IEP PMID:19774669
- Gad1 (glutamate decarboxylase 1): involved in, IEP PMID:22428005
- Gap43 (growth associated protein 43): involved in, IEP PMID:22428005
- Hif1a (hypoxia inducible factor 1 subunit alpha): involved in, IEP PMID:19840840
- Il6 (interleukin 6): involved in, IEP PMID:16429448
- Kcnc1 (potassium voltage-gated channel subfamily C member 1): involved in, IEP PMID:20219640
- Kcnq2 (potassium voltage-gated channel subfamily Q member 2): acts upstream of or within, ISO
- Kcnq3 (potassium voltage-gated channel subfamily Q member 3): acts upstream of or within, ISO
- Kiaa0319 (KIAA0319 homolog): acts upstream of or within, ISO | involved in, IEA
- Kiaa0319l (KIAA0319 like): acts upstream of or within, ISO | involved in, IEA
- Mdk (midkine): involved in, ISS; IEA; ISO
- Ntrk2 (neurotrophic receptor tyrosine kinase 2): involved in, IEP PMID:21034795
- Otof (otoferlin): involved in, IBA
- Ptn (pleiotrophin): involved in, ISS; ISO
- Slc26a5 (solute carrier family 26 member 5): involved in, IEP PMID:17005342
- Tacr1 (tachykinin receptor 1): involved in, IDA PMID:18178320
- Usp53 (ubiquitin specific peptidase 53): acts upstream of or within, ISO | involved in, IBA
- Xpa (XPA, DNA damage recognition and repair factor): involved in, IEP PMID:22900489; IEP PMID:23022597
- Xpc (XPC complex subunit, DNA damage recognition and repair factor): involved in, IEP PMID:22900489; IEP PMID:23022597

Genes annotated directly: involved in, ISO (11):
- Casp8 (caspase 8)
- Gsr (glutathione-disulfide reductase)
- Scn11a (sodium voltage-gated channel alpha subunit 11)
- Cat (catalase)
- Gclc (glutamate-cysteine ligase, catalytic subunit)
- Casp3 (caspase 3)
- Atoh7 (atonal bHLH transcription factor 7)
- Cycs (cytochrome c, somatic)
- Oprk1 (opioid receptor, kappa 1)
- Adora1 (adenosine A1 receptor)
- Casp9 (caspase 9)

Genes annotated directly: involved in, IEA; ISO (4):
- Atp1a2 (ATPase Na+/K+ transporting subunit alpha 2)
- Chrna9 (cholinergic receptor nicotinic alpha 9 subunit)
- Ucn (urocortin)
- Atp8a2 (ATPase phospholipid transporting 8A2)

Shown not to apply (1):
- App (amyloid beta precursor protein): involved in, ISO

Complexes and other annotated entities (2):
- Neuronal nicotinic acetylcholine receptor complex, alpha9: involved in, IDA PMID:7954834
- Neuronal nicotinic acetylcholine receptor complex, alpha9-alpha10: involved in, IDA PMID:11248107

Further genes annotated to more specific terms (18):
- Tifab (TIFA inhibitor)
- Nrxn2 (neurexin 2)
- Nrxn1 (neurexin 1)
- Foxp2 (forkhead box P2)
- Abl2 (ABL proto-oncogene 2, non-receptor tyrosine kinase)
- Htt (huntingtin)
- Gabra3 (gamma-aminobutyric acid type A receptor subunit alpha 3)
- Grin2b (glutamate ionotropic receptor NMDA type subunit 2B)
- Cntnap2 (contactin associated protein 2)
- Rplp1 (ribosomal protein lateral stalk subunit P1)
- Slitrk6 (SLIT and NTRK-like family, member 6)
- Shank3 (SH3 and multiple ankyrin repeat domains 3)
- Drd2 (dopamine receptor D2)
- Slc1a3 (solute carrier family 1 member 3)
- Grin2a (glutamate ionotropic receptor NMDA type subunit 2A)
- Neurog1 (neurogenin 1)
- Stra6 (signaling receptor and transporter of retinol STRA6)
- LOC100360522 (ribosomal protein P1-like)
